GO term: hindgut morphogenesis
Species: Rattus norvegicus
Database: Gene Ontology annotations
Description: The process in which the anatomical structures of the hindgut are generated and organized.
Identifier: GO:0007442
Parent terms: is a anatomical structure morphogenesis; part of digestive tract morphogenesis; part of hindgut development
Child terms with annotated genes: embryonic hindgut morphogenesis (5)
Aspect: biological process
Evidence codes: ISO sequence orthology

Genes annotated directly: acts upstream of or within, ISO (4):
Gli2, Shh, Gli3, Wnt5a

Further genes annotated to more specific terms (5):
Dact1 Hoxa13 Tcf7 Hoxd13 Tcf7l2
